deoxynucleoside kinase activity
Homo sapiens, Gene Ontology annotations

Catalysis of the reaction: ATP + 2'-deoxynucleoside = ADP + 2'-deoxynucleoside 5'-phosphate.

Identifier: GO:0019136
Parent terms: is a nucleobase-containing compound kinase activity
Child terms with annotated genes: deoxyadenosine kinase activity (4); deoxycytidine kinase activity (3); deoxyguanosine kinase activity (2); thymidine kinase activity (2)
Aspect: molecular function
Evidence codes: IEA electronic annotation

Genes annotated directly (3):
- DCK (deoxycytidine kinase): enables, IEA
- DGUOK (deoxyguanosine kinase): enables, IEA
- TK2 (thymidine kinase 2): enables, IEA

Further genes annotated to more specific terms (2):
- ADK (adenosine kinase)
- TK1 (thymidine kinase 1)
